LSP1
Saccharomyces cerevisiae, YeastEnrichr library PPI Hubs BioGRID 2018

Set type: interaction partners of the named gene

Genes (118):
YPL150W NIP1 PUF2 COP1 SAT4 UBC SEC10 EFT2 RPS24B RTG2 XRN1 DSN1 SAW1 PKH1 SIS1 NUP53 GUT1 ECM2 LSO2 HHT2 RPL9B DHH1 HHT1 ADE16 RPS25A
PRP6 GZF3 APP1 ESA1 TOM1 LSP1 ARC40 ACC1 LAS17 RTN1 PKH2 FLC1 PPH21 PBA1 HRR25 VPS64 SAM50 VPS4 ARC35 AIM4 BCK1 SSD1 MID2 LSM1 ATG27
DBP10 HEK2 RVB1 MSS51 PMT1 NSA2 PIL1 CDC20 MRP8 RAD1 EMG1 AIM3 MMS22 KIP2 GIS2 RPT6 URN1 CRN1 MIC60 NUP157 MDM34 SEC26 EDC2 RPS25B DLD3
SSA1 MLC1 ATG9 HSP104 MUP1 PRP3 MSC3 TPO4 ELA1 YLR179C SSC1 COX20 TAX4 YGR130C PPZ1 CCP1 CCR4 NAB2 INP51 KOG1 SGV1 SSB2 PUF3 EIS1 RPN11
RPL2B CCT4 ALO1 SEG1 YGR054W YPT7 RSP5 RIM1 HNM1 SEN15 AAT2 MLH3 FAB1 YTA6 SSE2 SBP1 BNA3 SEC27
